Organism: Mus musculus
Source: SMPDB, Enrichment Map gene sets
Note: members projected from human orthologs

Genes (12):
- Glb1 (galactosidase, beta 1)
- Gale (galactose-4-epimerase, UDP)
- Gaa (glucosidase, alpha, acid)
- Akr1b1 (aldo-keto reductase family 1 member B)
- Pgm1 (phosphoglucomutase 1)
- Hk1 (hexokinase 1)
- Lct (lactase)
- B4galt1 (UDP-Gal:betaGlcNAc beta 1,4- galactosyltransferase, polypeptide 1)
- Ugp2 (UDP-glucose pyrophosphorylase 2)
- G6pc1 (glucose-6-phosphatase catalytic subunit 1)
- Galt (galactose-1-phosphate uridyl transferase)
- Gla (galactosidase, alpha)

Pathway: Galactose Metabolism
Identifier: SMP0000043
